Organism: Macaca mulatta
Source: Gene Ontology annotations
Aspect: molecular function
Evidence codes: IBA biological aspect of ancestor; IEA electronic annotation; ISS sequence or structural similarity

Genes annotated directly (2):
- APOC2 (apolipoprotein C2): enables, IBA
- PLA2R1: enables, IEA; ISS

Genes annotated directly: enables, IEA (13):
- BANK1 (B cell scaffold protein with ankyrin repeats 1)
- BLNK (B cell linker)
- BTK (Bruton tyrosine kinase)
- DGKQ (diacylglycerol kinase theta)
- FYN (FYN proto-oncogene, Src family tyrosine kinase)
- LCK (LCK proto-oncogene, Src family tyrosine kinase)
- LMNB1 (lamin B1)
- PDPK1 (3-phosphoinositide dependent protein kinase 1)
- PRKN (parkin RBR E3 ubiquitin protein ligase)
- SELE (selectin E)
- SRC (SRC proto-oncogene, non-receptor tyrosine kinase)
- SYK (spleen associated tyrosine kinase)
- WAS (WASP actin nucleation promoting factor)

GO term: phospholipase binding
Binding to a phospholipase.
Identifier: GO:0043274
Parent terms: is a enzyme binding
